GO term: response to gonadotropin-releasing hormone
Species: Sus scrofa
Database: Gene Ontology annotations
Description: Any process that results in a change in state or activity of a cell or an organism (in terms of movement, secretion, enzyme production, gene expression, etc.) as a result of a gonadotropin-releasing hormone stimulus. Gonadotropin-releasing hormone (GnRH) is a peptide hormone responsible for the release of follicle-stimulating hormone (FSH) and luteinizing hormone (LH) from the anterior pituitary. GnRH is synthesized and released by the hypothalamus.
Identifier: GO:0097210
Synonyms: response to GnRH
Parent terms: is a response to peptide hormone
Child terms with annotated genes: cellular response to gonadotropin-releasing hormone (4)
Aspect: biological process
Evidence codes: IEA electronic annotation

Genes annotated directly (1):
- TCF12 (transcription factor 12): involved in, IEA

Further genes annotated to more specific terms (4):
- CRHBP (corticotropin releasing hormone binding protein)
- GNRHR (gonadotropin releasing hormone receptor)
- GNRHR2 (gonadotropin releasing hormone receptor 2)
- GPR173 (G protein-coupled receptor 173)
